sertoli cell line
Homo sapiens, Harmonizome dataset TISSUES Text-mining Tissue Protein Expression Evidence Scores

Set type: tissue
Association: protein-tissue associations from automated text-mining of biomedical literature
Measurement: association by text-mining

Genes (215):
TPM3 TSPAN16 TPM4 TPM1 FSHR SLC11A1 RHO SPATA33 RESF1 ZNF474 GJA1 CLU TIMM22 TRIM60 PFKFB4 CD81 TF PSPC1 AR MTREX TIMM50 CD9 TJP1 CD53 ILKAP
SOX30 OCLN MEX3D CLIC6 SLC11A2 XPO4 SOX9 CD37 SLC37A1 ATRN TFIP11 CLMP GPAT2 CFTR AKAP11 ZNF202 GATA4 CD63 DNAH8 USP26 EPPIN SRY ETV5 ABCB1 DOCK4
HIPK1 SHBG TMOD3 KPNA3 GLRA3 BANF2 IFT122 CDH2 AMH CD82 SFPQ UPF2 ATP8A1 USF1 MC1R CLDN15 SLC29A2 GRIK2 DRD2 MT1M PFN4 MS4A3 KITLG CELSR2 UBE2B
PRPH2 UPK1B PCYT1B TPM2 MBOAT2 HSPA1L CELSR1 ETV2 PFN2 FMN2 MAST4 PFN1 RREB1 ADRB2 JAM2 SLC29A3 MC3R CD151 ACTG1 GJB2 MC4R INHA HNRNPL SLC39A6 RBM3
UPK1A MAGEE1 KHK AGRP TSPAN1 KCNK18 TMOD1 CHRM4 GREB1 TSPAN8 TEAD2 TOMM40 STEAP1 GLRA1 SLC6A11 SLC29A1 TNP1 MT1G GM2A FASLG CASP6 SLC10A2 GPAM UNC5C CWC15
ELSPBP1 SLC28A1 CIRBP GRIN2A SLC25A18 BACH2 AVPR2 TMOD4 ABCB4 THBD M6PR AXL SLC28A2 ATF1 TRPV4 SLC37A4 CHRNA4 ATP4A CCR5 PYCARD GATA6 DYNC1I2 CREB1 SH2D3A NID1
KCNE2 DSC2 TDG ESPN UPK2 LIM2 GDNF CLDN5 CELSR3 ACTB PDHX NR5A1 NECTIN2 ATRX SCTR DYNLT1 PGLYRP1 ESR1 UTS2R SOD2 ALYREF OR10A4 PCYT1A MLNR UPK3A
HRH4 AFDN GRIA3 GPR15 SORT1 RNH1 SMAD2 TRHR TMPO MCM8 PRKAR2B NAA10 ARTN MECOM DSC3 CDK5 E2F3 CLDN7 KLF10 PSAP CLCA4 NMS FGF5 PVR KLF4
CLCN3 GSN MC2R PHEX PRDX2 NR5A2 ATP7B ATP12A NT5C TRIAP1 EGR3 ACVR1B F11R GNRH2 MYRF
